Organism: Homo sapiens
Source: Harmonizome dataset Pathway Commons Protein-Protein Interactions
Set type: interacting protein
Association: protein-protein associations from low-throughput or high-throughput protein-protein interaction data
Measurement: association by data aggregation

Genes (3):
NRTN, GDNF, PTEN

Gene set: GFRA2
GDNF family receptor alpha 2. Glial cell line-derived neurotrophic factor (GDNF) and neurturin (NTN) are two structurally related, potent neurotrophic factors that play key roles in the control of neuron survival and differentiation. The protein encoded by this gene is a member of the GDNF receptor family. It is a glycosylphosphatidylinositol(GPI)-linked cell surface receptor for both GDNF and NTN, and mediates activation of the RET tyrosine kinase receptor. This encoded protein acts preferentially as a receptor for NTN compared to its other family member, GDNF family receptor alpha 1. This gene is a candidate gene for RET-associated diseases. Multiple transcript variants encoding different isoforms have been found for this gene. [provided by RefSeq, Sep 2009] (NCBI Entrez Gene Database, 2675)
Link: http://www.ncbi.nlm.nih.gov/gene/2675
